Organism: Sus scrofa
Source: Gene Ontology annotations
Aspect: biological process
Evidence codes: IBA biological aspect of ancestor; IEA electronic annotation

Genes annotated directly (2):
- ATP2B4 (ATPase plasma membrane Ca2+ transporting 4): involved in, IEA
- CRTC3 (CREB regulated transcription coactivator 3): involved in, IBA

GO term: negative regulation of adenylate cyclase-activating adrenergic receptor signaling pathway
Any process that stops, prevents, or reduces the frequency, rate or extent of an adenylate cyclase-activating adrenergic receptor protein signaling pathway activity. An adrenergic receptor signaling pathway is the series of molecular signals generated as a consequence of an adrenergic receptor binding to one of its physiological ligands.
Identifier: GO:0071878
Synonyms: negative regulation of adrenergic receptor signaling pathway; negative regulation of adrenergic receptor signalling pathway
Parent terms: is a negative regulation of adenylate cyclase-activating G protein-coupled receptor signaling pathway
Regulates: negatively regulates adenylate cyclase-activating adrenergic receptor signaling pathway
